# LINC01551 (long independently transcribed non-coding RNA 1551)

Organism: Homo sapiens
Source: LncTarD

Positively regulated targets (1):
- ADAM10 (ADAM metallopeptidase domain 10): Hepatocellular carcinoma, ceRNA(miR-122-5p), cell proliferation(+);cell invasion(+);cell migration(+);apoptosis process(-);cell viability(+);cell cycle(+); PMID 31270840

Negatively regulated targets (1):
- miR-122-5p: Hepatocellular carcinoma, sponge, cell proliferation(+);cell invasion(+);cell migration(+);apoptosis process(-);cell viability(+);cell cycle(+); PMID 31270840
